Organism: Homo sapiens
Source: Enrichr library PheWeb 2019
Set type: genes mapped to variants associated with a trait
Resource: http://pheweb.sph.umich.edu/

Genes (13):
- LBR (lamin B receptor)
- HMCN1 (hemicentin 1)
- POTED (POTE ankyrin domain family member D)
- RPH3AL (rabphilin 3A like (without C2 domains))
- STYXL2 (serine/threonine/tyrosine interacting like 2)
- ULK4 (unc-51 like kinase 4)
- ENTPD1 (ectonucleoside triphosphate diphosphohydrolase 1)
- RP11-167N24.6
- METAP2 (methionyl aminopeptidase 2)
- NMUR2 (neuromedin U receptor 2)
- IL7 (interleukin 7)
- RIMS1 (regulating synaptic membrane exocytosis 1)
- NAV3 (neuron navigator 3)

Gene list: Nonspecific abnormal findings on radiological and other examination of skull and head
